G50073PQ
Homo sapiens, Harmonizome dataset GlyGen Glycosylated Proteins

Link: https://glygen.org/glycan/G50073PQ
Set type: glycan
Association: protein-ligand (chemical) associations curated from protein association studies
Measurement: association by literature curation

Genes (13):
- ACE2 (angiotensin converting enzyme 2)
- ATRN (attractin)
- BGN (biglycan)
- COL12A1 (collagen type XII alpha 1 chain)
- COL6A2 (collagen type VI alpha 2 chain)
- FN1 (fibronectin 1)
- GGH (gamma-glutamyl hydrolase)
- IGHG1 (immunoglobulin heavy constant gamma 1 (G1m marker))
- IGHG4 (immunoglobulin heavy constant gamma 4 (G4m marker))
- KIAA0232 (KIAA0232)
- LAMP1 (lysosome associated membrane protein 1)
- OLFML3 (olfactomedin like 3)
- RCAN1 (regulator of calcineurin 1)
